# formation of growth cone in injured axon

Organism: Caenorhabditis elegans
Source: Gene Ontology annotations
Aspect: biological process
Evidence codes: IMP mutant phenotype

The formation of a growth cone in an injured axon.

Genes annotated directly (1):
- dlk-1 (Mitogen-activated protein kinase kinase kinase dlk-1): involved in, IMP PMID:19164707

Identifier: GO:0048689
Parent terms: is a sprouting of injured axon
